# G64275UO

Organism: Homo sapiens
Source: Enrichr library GlyGen Glycosylated Proteins 2022
Set type: proteins carrying a glycan
Resource: https://www.glygen.org/

Genes (9):
- AMBP (alpha-1-microglobulin/bikunin precursor)
- CD27 (CD27 molecule)
- F2 (coagulation factor II, thrombin)
- HPX (hemopexin)
- PTGDS (prostaglandin D2 synthase)
- SERPINA1 (serpin family A member 1)
- TF (transferrin)
- UMOD (uromodulin)
- WFDC2 (WAP four-disulfide core domain 2)
